# PMC7317223 F4

Organism: Homo sapiens
Source: Enrichr library PFOCR Pathways 2023
Set type: genes read from a pathway figure of a published paper
Resource: https://pfocr.wikipathways.org/

Genes (25):
CDK2, CDK4, TGFB2, TPX2, CCND1, TGFB1, CDC25C, MKI67, CCNB1-PS, AURKA, AXIN1, TGFBR2, TCF7, PRC1, KIF20A, MYC, SMAD4, CDH1, PLK1, NCAPG, APC, SKP2, CCNB1, CCNA2, TGFBR1

Study: PMC7317223
